Therapeutic Target Database, clinical trial target

Drugs by highest clinical status
Phase 2: PF-06290510

Function: A component of Mnt comples, conserved across the staphylococcal species group. Expressed on the cell surface of S. aureus in biofilms generated in in vivo models of infection.
Synonyms: Metal ABC transporter substrate-binding protein; Manganese ABC transporter substrate-binding protein; Manganese ABC transporter substrate-binding lipoprotein; ABC transporter substrate-binding protein; ABC superfamily ATP binding cassette transporter, binding protein
Gene: Stap-coc MntC
Target: Staphylococcus Manganese transporter C (Stap-coc MntC)
